# GGUCGGC

Organism: Mus musculus
Source: miEAA, miRBase Seed family mature

microRNAs (1):
mmu-miR-341-5p
